glycerol-3-phosphate shuttle
Canis lupus familiaris, Gene Ontology annotations

The process of transferring reducing equivalents from NADH in the cytosol into the mitochondria via glycerol-3-phosphate. Cytosolic glycerol-3-phosphate dehydrogenase uses NADH to convert dihydroxyacetone phosphate (DHAP) to glycerol-3-phosphate (G3P) in the cytosol; G3P then diffuses into the mitochondria where mitochondrial glycerol-3-phosphate dehydrogenase uses FAD to convert G3P back to DHAP; the electrons on the reduced FADH2 are then available for use in the electron transport chain, and DHAP returns to the cytosol to complete the cycle.

Identifier: GO:0006127
Synonyms: glycerol phosphate shuttle; glycerophosphate shuttle
Parent terms: is a NAD+ metabolic process
Aspect: biological process
Evidence codes: IBA biological aspect of ancestor

Genes annotated directly (1):
- GPD2 (glycerol-3-phosphate dehydrogenase 2): involved in, IBA
